Organism: Homo sapiens
Source: Harmonizome dataset HPO Gene-Disease Associations
Set type: phenotype
Association: gene-phenotype associations by mapping disease genes to disease phenotypes
Measurement: association by data aggregation

Genes (45):
- BCS1L (BCS1 ubiquinol-cytochrome c reductase complex chaperone)
- CHKB (choline kinase beta)
- COA5 (cytochrome c oxidase assembly factor 5)
- COX10 (cytochrome c oxidase assembly factor heme A:farnesyltransferase COX10)
- COX14 (cytochrome c oxidase assembly factor COX14)
- COX15 (cytochrome c oxidase assembly factor COX15)
- COX20 (cytochrome c oxidase assembly factor COX20)
- COX6B1 (cytochrome c oxidase subunit 6B1)
- FASTKD2 (FASTK mitochondrial RNA regulator 2)
- FOXRED1 (FAD dependent oxidoreductase domain containing 1)
- MT-CO1 (mitochondrially encoded cytochrome c oxidase I)
- MT-CO3 (mitochondrially encoded cytochrome c oxidase III)
- MT-CYB (mitochondrially encoded cytochrome b)
- MT-ND1 (mitochondrially encoded NADH dehydrogenase 1)
- MT-ND2 (mitochondrially encoded NADH dehydrogenase 2)
- MT-ND5 (mitochondrially encoded NADH dehydrogenase 5)
- MT-ND6 (mitochondrially encoded NADH dehydrogenase 6)
- NDUFA1 (NADH:ubiquinone oxidoreductase subunit A1)
- NDUFA10 (NADH:ubiquinone oxidoreductase subunit A10)
- NDUFA11 (NADH:ubiquinone oxidoreductase subunit A11)
- NDUFA12 (NADH:ubiquinone oxidoreductase subunit A12)
- NDUFA2 (NADH:ubiquinone oxidoreductase subunit A2)
- NDUFA9 (NADH:ubiquinone oxidoreductase subunit A9)
- NDUFAF1 (NADH:ubiquinone oxidoreductase complex assembly factor 1)
- NDUFAF2 (NADH:ubiquinone oxidoreductase complex assembly factor 2)
- NDUFAF3 (NADH:ubiquinone oxidoreductase complex assembly factor 3)
- NDUFAF4 (NADH:ubiquinone oxidoreductase complex assembly factor 4)
- NDUFAF5 (NADH:ubiquinone oxidoreductase complex assembly factor 5)
- NDUFAF6 (NADH:ubiquinone oxidoreductase complex assembly factor 6)
- NDUFB3 (NADH:ubiquinone oxidoreductase subunit B3)
- NDUFB9 (NADH:ubiquinone oxidoreductase subunit B9)
- NDUFS1 (NADH:ubiquinone oxidoreductase core subunit S1)
- NDUFS2 (NADH:ubiquinone oxidoreductase core subunit S2)
- NDUFS3 (NADH:ubiquinone oxidoreductase core subunit S3)
- NDUFS4 (NADH:ubiquinone oxidoreductase subunit S4)
- NDUFS6 (NADH:ubiquinone oxidoreductase subunit S6)
- NDUFS7 (NADH:ubiquinone oxidoreductase core subunit S7)
- NDUFS8 (NADH:ubiquinone oxidoreductase core subunit S8)
- NDUFV1 (NADH:ubiquinone oxidoreductase core subunit V1)
- NDUFV2 (NADH:ubiquinone oxidoreductase core subunit V2)
- NUBPL (NUBP iron-sulfur cluster assembly factor, mitochondrial)
- PET100 (PET100 cytochrome c oxidase chaperone)
- SDHA (succinate dehydrogenase complex flavoprotein subunit A)
- SURF1 (SURF1 cytochrome c oxidase assembly factor)
- TACO1 (translational activator of cytochrome c oxidase I)

Gene list: mitochondrial inheritance
A mode of inheritance that is observed for traits related to a gene encoded on the mitochondrial genome. Because the mitochondrial genome is essentially always maternally inherited, a mitochondrial condition can only be transmitted by females, although the condition can affect both sexes. The proportion of mutant mitochondria can vary (heteroplasmy). (Human Phenotype Ontology, HP_0001427)
Link: http://compbio.charite.de/hpoweb/showterm?id=HP:0001427
